Organism: Homo sapiens
Source: Harmonizome dataset Reactome Pathways 2024
Set type: pathway
Association: protein-pathway associations from curated pathways
Measurement: association by literature curation

Genes (10):
- LCAT (lecithin-cholesterol acyltransferase)
- APOC3 (apolipoprotein C3)
- CETP (cholesteryl ester transfer protein)
- LIPG (lipase G, endothelial type)
- ALB (albumin)
- PLTP (phospholipid transfer protein)
- APOE (apolipoprotein E)
- APOA1 (apolipoprotein A1)
- APOC2 (apolipoprotein C2)
- ABCG1 (ATP binding cassette subfamily G member 1)

Gene set: HDL remodeling
Link: https://reactome.org/PathwayBrowser/#/R-HSA-8964058
